PIK3R2 (Homo sapiens): relations recorded in curated interaction databases

PIK3R2 interacts with ABI1 (IntAct) [PMID 20598684]; ABL1 (BioGRID/HPRD) [PMID 15556646, 19380743]; ACACA (BioGRID) [PMID 19380743]; ACTB (BioGRID) [PMID 19380743]; ADARB2 (BioGRID) [PMID 24778252]; ALDH3B1 (BioGRID) [PMID 33961781]; ALK (IntAct/BioGRID) [PMID 14968112, 35384245]; ALMS1 (IntAct) [PMID 28169297]; APP (BioGRID) [PMID 21832049]; APPL1 (IntAct/BioGRID) [PMID 25814554]; AR (IntAct/BioGRID) [PMID 24728074]; ARF6 (BioGRID) [PMID 34079125]; ARRB1 (IntAct/BioGRID) [PMID 17620599, 21988832]; ATF1 (BioGRID) [PMID 19380743]; AURKA (BioGRID) [PMID 32989298]; AVPR1B (BioGRID) [PMID 33961781]; AXL (BIND/IntAct/BioGRID/HPRD) [PMID 9178760, 12470648, 35384245]; B2M (IntAct) [PMID 28169297]; BCR (BioGRID) [PMID 19380743]; BRD7 (BioGRID) [PMID 30940648]; C11orf52 (BioGRID) [PMID 34079125]; CAMSAP3 (IntAct) [PMID 28169297]; CAV1 (BioGRID) [PMID 34079125]; CBL (BIND/IntAct/BioGRID/HPRD) [PMID 7499208, 7629144, 8621719, 8662998, 8995358, 9092574 and 11 more]; CBLB (BioGRID) [PMID 19190244].
PIK3R2 interacts with CCDC6 (BioGRID) [PMID 35384245]; CCND1 (IntAct) [PMID 34591642]; CCR5 (BioGRID) [PMID 11350939]; CD28 (BIND/BioGRID/HPRD) [PMID 7509360, 8146197, 8183372, 19190244]; CD3E (BioGRID) [PMID 19190244]; CD7 (BioGRID) [PMID 33961781]; CDC42 (BioGRID) [PMID 31871319]; CFTR (IntAct) [PMID 36012204]; COPRS (IntAct) [PMID 28169297]; CORO1C (BioGRID) [PMID 19380743]; CPSF1 (IntAct) [PMID 28169297]; CPSF4 (IntAct) [PMID 28169297]; CRK (IntAct/BioGRID) [PMID 11418612, 19380743, 25814554, 31980649]; CRKL (BioGRID/HPRD) [PMID 9092574, 9461587, 11553620]; CSF1R (BioGRID/HPRD) [PMID 1334406]; CUL3 (IntAct/BioGRID) [PMID 21145461]; CX3CL1 (BioGRID) [PMID 33961781]; CXADR (BioGRID) [PMID 34079125]; D2HGDH (BioGRID) [PMID 33961781]; DCAF7 (IntAct) [PMID 28169297]; DDR1 (IntAct/BioGRID) [PMID 22057045, 35384245]; DDX3X (BioGRID) [PMID 19380743]; DLG1 (IntAct/DIP) [PMID 25253337]; DMWD (IntAct) [PMID 32814053]; DNAJC5 (BioGRID) [PMID 33957083].
PIK3R2 interacts with DNAJC5B (BioGRID) [PMID 33957083]; DNAJC7 (BioGRID) [PMID 33957083]; DPP4 (BioGRID) [PMID 34709727]; DYDC1 (IntAct/BioGRID) [PMID 25416956]; EDEM1 (BioGRID) [PMID 32423001]; EEF1A1 (BioGRID) [PMID 19380743]; EFNB1 (BioGRID) [PMID 33961781]; EFNB2 (IntAct/BioGRID) [PMID 26186194, 28514442, 33961781]; EGF (HPRD) [PMID 1334406]; EGFR (BIND/IntAct/BioGRID/HPRD) [PMID 1334406, 11172806, 16273093, 19531499, 22973453, 23956138 and 6 more]; EGLN3 (BioGRID) [PMID 26972000]; ENKUR (BioGRID) [PMID 15385169]; EPHA1 (IntAct/BioGRID) [PMID 35384245]; EPHA2 (IntAct/BioGRID/HPRD) [PMID 7982920, 35384245]; EPHA3 (IntAct/BioGRID) [PMID 35384245]; EPHA4 (IntAct/BioGRID) [PMID 35384245]; EPHA5 (IntAct/BioGRID) [PMID 35384245]; EPHA7 (IntAct/BioGRID) [PMID 35384245]; EPHA8 (IntAct/BioGRID) [PMID 35384245]; EPHB2 (IntAct/BioGRID) [PMID 35384245]; ERBB2 (IntAct/BioGRID/HPRD) [PMID 1334406, 16273093, 16729043, 22973453, 35384245]; ERBB3 (BIND/IntAct/BioGRID/HPRD) [PMID 16273093, 16729043, 19760502, 22973453, 24189400]; ERBB4 (BIND/IntAct/BioGRID/HPRD) [PMID 16729043, 22973453]; ESR1 (BioGRID) [PMID 15020686]; FARP1 (IntAct) [PMID 28169297].
PIK3R2 interacts with FARP2 (IntAct) [PMID 28169297]; FBXL2 (BioGRID) [PMID 23604317]; FGFR1 (BIND/IntAct/BioGRID/HPRD) [PMID 15117958, 35384245]; FGFR2 (IntAct/BioGRID) [PMID 35384245]; FGFR4 (IntAct/BioGRID) [PMID 35384245]; FIP1L1 (IntAct) [PMID 28169297]; FLOT1 (BioGRID) [PMID 34079125]; FLRT1 (IntAct/BioGRID) [PMID 28514442, 33961781]; FLT4 (IntAct/BioGRID) [PMID 35384245]; FOXRED1 (IntAct) [PMID 28169297]; FUS (BioGRID) [PMID 19380743]; FYN (BioGRID/HPRD) [PMID 1334406, 1652056, 7515100, 9460655, 15556646]; GAB1 (IntAct/BioGRID) [PMID 8596638, 9632795, 9804835, 11278704, 24728074]; GAB2 (IntAct/BioGRID) [PMID 9660791, 9973481, 10068651, 10849428, 10982827, 11334882 and 3 more]; GHR (BioGRID) [PMID 9632636]; GJA1 (BioGRID) [PMID 34079125]; GOLGA2 (IntAct/BioGRID) [PMID 25416956]; GRB2 (IntAct/BioGRID/HPRD) [PMID 7791764, 8662998, 19380743, 20936779, 21706016]; GRN (IntAct/BioGRID) [PMID 21988832]; HAUS1 (IntAct/BioGRID) [PMID 26186194, 28514442, 33961781]; HAUS4 (IntAct/BioGRID) [PMID 26186194, 28514442, 33961781]; HAVCR2 (IntAct/BioGRID) [PMID 28514442, 33961781]; HCK (IntAct/HPRD) [PMID 12029088]; HEPACAM2 (BioGRID) [PMID 26186194, 33961781]; HSP90AA1 (BioGRID) [PMID 35271311].
PIK3R2 interacts with HSPA1A (BioGRID) [PMID 19380743]; HSPA1B (BioGRID) [PMID 19380743]; HSPA1L (BioGRID) [PMID 19380743]; HSPA6 (BioGRID) [PMID 19380743]; HSPA7 (BioGRID) [PMID 19380743]; HSPA8 (BioGRID) [PMID 19380743]; HTT (IntAct) [PMID 17500595]; IGF1R (BIND/IntAct/BioGRID/HPRD) [PMID 7541045, 35384245]; IKZF3 (IntAct/BioGRID) [PMID 25416956, 31515488]; INPPL1 (IntAct/BioGRID) [PMID 19380743]; INSR (IntAct/BioGRID) [PMID 35384245]; INSRR (BioGRID) [PMID 35384245]; IQGAP1 (BioGRID) [PMID 19380743]; IRS1 (BIND/BioGRID/HPRD) [PMID 7499365, 7862167, 9624169, 10358772, 11120660, 11172806 and 9 more]; IRS2 (HPRD) [PMID 1334461, 8954948, 9181473, 9624169, 9651378, 10358772 and 6 more]; IRS4 (IntAct/BioGRID) [PMID 25036637, 33961781, 35271311]; ITGA4 (BioGRID) [PMID 22623428]; ITGB1 (BIND) [PMID 15117958]; JAK3 (IntAct/BioGRID) [PMID 32707033]; KCNE3 (BioGRID) [PMID 33961781]; KCNJ2 (IntAct) [PMID 32541000]; KCNK3 (IntAct) [PMID 36012204]; KIT (BIND/IntAct/BioGRID/HPRD) [PMID 7509796, 7537096, 9092574, 10022833, 11071635, 24728074]; KRAS (IntAct/BioGRID) [PMID 21988832, 34079125]; KRT1 (BioGRID) [PMID 19380743].
PIK3R2 interacts with KRT10 (BioGRID) [PMID 19380743]; KRT14 (BioGRID) [PMID 19380743]; KRT15 (IntAct/BioGRID) [PMID 19380743, 25416956]; KRT16 (BioGRID) [PMID 19380743]; KRT17 (BioGRID) [PMID 19380743]; KRT2 (BioGRID) [PMID 19380743]; KRT20 (IntAct/BioGRID) [PMID 25416956]; KRT38 (IntAct/BioGRID) [PMID 25416956, 29892012]; KRT4 (BioGRID) [PMID 19380743]; KRT5 (BioGRID) [PMID 19380743]; KRT6C (BioGRID) [PMID 19380743]; KRT79 (BioGRID) [PMID 19380743]; KRT9 (BioGRID) [PMID 19380743]; LAMB2 (BioGRID) [PMID 21988832]; LAMP1 (IntAct/BioGRID) [PMID 29568061, 34079125]; LAMTOR1 (BioGRID) [PMID 34079125]; LARP1 (IntAct) [PMID 28169297]; LCK (BioGRID) [PMID 34079125]; LMNA (BioGRID) [PMID 24623722]; LTBP3 (BioGRID) [PMID 21988832]; LTK (IntAct/BioGRID) [PMID 35384245]; LYN (BioGRID) [PMID 34079125]; MANSC1 (IntAct/BioGRID) [PMID 28514442, 33961781]; MAPK6 (IntAct) [PMID 29426014]; MARCKS (BioGRID) [PMID 34079125].
PIK3R2 interacts with MED28 (IntAct/BioGRID) [PMID 16964398]; MET (IntAct/BioGRID) [PMID 24728074]; MOV10 (IntAct/BioGRID) [PMID 22658674, 28169297]; MRFAP1L1 (IntAct/BioGRID) [PMID 21516116, 25416956]; MYH10 (BioGRID) [PMID 19380743]; MYH14 (BioGRID) [PMID 19380743]; MYH9 (BioGRID) [PMID 19380743]; NDUFB10 (BioGRID) [PMID 35271311]; NFKB1 (HPRD) [PMID 16456542]; NINL (BioGRID) [PMID 26485645]; NISCH (BioGRID) [PMID 35271311]; NPM1 (IntAct) [PMID 14968112]; NTRK1 (IntAct/BioGRID) [PMID 25921289, 35384245]; NTRK2 (IntAct/BioGRID) [PMID 35384245]; NTRK3 (IntAct/BioGRID) [PMID 35384245]; NUP85 (HPRD) [PMID 7592789]; NXF1 (BioGRID) [PMID 22658674]; OCLN (BioGRID) [PMID 34079125]; OGT (IntAct) [PMID 28169297]; PCM1 (BioGRID) [PMID 35384245]; PDGFRA (IntAct/BioGRID) [PMID 35384245]; PDGFRB (BIND/IntAct/BioGRID/HPRD) [PMID 1330535, 11172806, 16456542, 35384245]; PFKFB1 (IntAct) [PMID 28169297]; PFKFB2 (IntAct) [PMID 28169297]; PIK3CA (IntAct/DIP/BioGRID) [PMID 9113989, 10358772, 11313862, 19380743, 22402981, 23604317 and 6 more].
PIK3R2 interacts with PIK3CB (IntAct/BioGRID) [PMID 19380743, 22402981, 26186194, 28514442, 32707033, 33961781 and 2 more]; PIK3CD (BioGRID/HPRD) [PMID 9113989, 10358772, 19380743]; PIK3R1 (IntAct/DIP/BioGRID/HPRD) [PMID 16456542, 19380743, 25253337, 26186194, 28169297, 28514442 and 4 more]; PIK3R3 (IntAct/BioGRID/HPRD) [PMID 16456542, 19380743, 26186194, 28169297, 28514442, 33961781]; PKN3 (IntAct/BioGRID) [PMID 32707033]; PRKACA (BioGRID) [PMID 33957083]; PRMT2 (IntAct/BioGRID) [PMID 28514442]; PTEN (BioGRID) [PMID 20515662]; PTGER3 (IntAct/BioGRID) [PMID 26186194, 28514442, 33961781]; PTK2 (IntAct) [PMID 12554777, 22402981]; PTPN11 (IntAct/BioGRID) [PMID 9590209, 9632795, 9660791, 16371368, 19380743, 35384245]; RAB2A (BioGRID) [PMID 34079125]; RAB35 (BioGRID) [PMID 34079125]; RAB7A (BioGRID) [PMID 34432599]; RAC1 (BioGRID) [PMID 31871319]; RAC2 (BioGRID) [PMID 31871319]; RAC3 (BioGRID) [PMID 31871319]; RAI14 (IntAct) [PMID 28169297]; RCBTB2 (IntAct/BioGRID) [PMID 26186194, 28514442, 33961781]; RET (IntAct/BioGRID) [PMID 35384245]; RHOA (BioGRID) [PMID 31871319]; RHOB (BioGRID) [PMID 31871319, 34079125]; RHOD (BioGRID) [PMID 31871319]; RHOF (BioGRID) [PMID 31871319]; RHOG (BioGRID) [PMID 31871319].
PIK3R2 interacts with RHOH (BioGRID) [PMID 31871319]; RHOJ (BioGRID) [PMID 31871319]; RHOQ (BioGRID) [PMID 31871319]; RHOU (BioGRID) [PMID 31871319]; RINT1 (IntAct/BioGRID) [PMID 25416956]; RND1 (BioGRID) [PMID 31871319]; RND2 (BioGRID) [PMID 31871319]; RND3 (BioGRID) [PMID 31871319]; RNF144A (BioGRID) [PMID 29212245]; RNF19B (IntAct/BioGRID) [PMID 28514442, 33961781]; ROR1 (IntAct/BioGRID) [PMID 35384245]; RPL30 (BioGRID) [PMID 35271311]; RPS10 (BioGRID) [PMID 19380743]; RPS5 (BioGRID) [PMID 19380743]; RPS6KA2 (BioGRID) [PMID 31678930]; RPS7 (BioGRID) [PMID 19380743]; SCRIB (IntAct) [PMID 23853584]; SEMG1 (IntAct/BioGRID) [PMID 19380743]; SEMG2 (IntAct/BioGRID) [PMID 19380743]; SEPTIN2 (HPRD) [PMID 17024187]; SHC1 (IntAct/BioGRID/HPRD) [PMID 8662998, 19380743]; SKAP1 (IntAct/BioGRID) [PMID 26186194, 28514442, 33961781]; SLC31A1 (BioGRID) [PMID 33961781]; SMAD4 (BioGRID) [PMID 31932471]; SOCS1 (BIND/BioGRID/HPRD) [PMID 10022833, 29991678].
PIK3R2 interacts with SOCS6 (BioGRID/HPRD) [PMID 12052866]; SOCS7 (HPRD) [PMID 12052866]; SOS1 (HPRD) [PMID 9651378]; SPRED1 (IntAct) [PMID 32814053]; SPTBN1 (BioGRID) [PMID 19380743]; SQSTM1 (BioGRID) [PMID 9564850]; SRC (IntAct) [PMID 22402981]; STAB1 (BioGRID) [PMID 21988832]; STAT3 (IntAct/BioGRID) [PMID 15021914, 25814554]; STYK1 (IntAct/BioGRID) [PMID 35384245]; SUN2 (IntAct) [PMID 28169297]; SYK (IntAct/BioGRID/HPRD) [PMID 15536084, 15556646]; TEC (BioGRID) [PMID 9178903]; TGFBR1 (BioGRID/HPRD) [PMID 9435577]; TGFBR2 (IntAct/BioGRID/HPRD) [PMID 9435577, 26186194, 28514442, 33961781]; TMEM52B (IntAct/BioGRID) [PMID 28514442, 33961781]; TPGS1 (BioGRID) [PMID 33961781]; TRAF3 (BioGRID) [PMID 34745083]; TRIM23 (IntAct/BioGRID) [PMID 25416956]; TRIM25 (IntAct) [PMID 16963558, 22810585, 23853584, 28169297]; TRIM66 (BioGRID) [PMID 31753913]; TRIM67 (BioGRID) [PMID 36215168]; TUBA1C (BioGRID) [PMID 19380743]; TUBB (BioGRID) [PMID 19380743]; TUBB6 (BioGRID) [PMID 19380743].
PIK3R2 interacts with TUBG1 (HPRD) [PMID 7592789]; UBXN6 (BioGRID) [PMID 33961781]; USP11 (BioGRID) [PMID 33567341]; USP9X (BioGRID) [PMID 35271311]; VCAM1 (IntAct/BioGRID) [PMID 19738201, 22623428]; VCP (BioGRID) [PMID 23383273]; VSIG4 (BioGRID) [PMID 26186194]; WASF3 (HPRD) [PMID 15826941]; WDR6 (IntAct/BioGRID) [PMID 28169297, 35271311]; YWHAB (IntAct/BioGRID/HPRD) [PMID 15324660]; YWHAE (BioGRID) [PMID 35271311]; YWHAQ (BioGRID) [PMID 7479742]; YWHAZ (BioGRID) [PMID 35271311].
PIK3R2 is in a complex with PIK3CA (IntAct) [PMID 10372961, 10508235, 14681455, 15996891, 16307172, 16621671 and 4 more]; PIK3CB (IntAct) [PMID 10372961, 10508235, 14681455, 15996891, 16307172, 16621671 and 4 more]; PIK3CD (IntAct) [PMID 9113989, 10372961, 10508235, 14681455, 15996891, 16307172 and 4 more].